# DG(18:0/0:0/20:3n9)

Organism: Homo sapiens
Source: Harmonizome dataset HMDB Metabolites of Enzymes
Set type: metabolite
Association: protein-metabolite associations by manual literature curation
Measurement: association by literature curation

Genes (108):
AGK AKAP13 ARAF ARHGAP29 ARHGAP45 ARHGEF2 ARHGEF28 AWAT1 AWAT2 BRAF CDC42BPA CDC42BPB CDC42BPG CDIPT CDS1 CDS2 CEL CHPT1 CIT DAGLA DAGLB DEF8 DGAT1 DGAT2 DGAT2L6
DGKA DGKB DGKD DGKE DGKG DGKH DGKI DGKK DGKQ GAL3ST1 GMIP KSR1 KSR2 LIPC LIPE LIPF LIPG LPL MOGAT1 MOGAT2 MOGAT3 MYO9B PCYT1A PGS1 PITPNM1
PLCB1 PLCB2 PLCB3 PLCB4 PLCD1 PLCD3 PLCD4 PLCE1 PLCG1 PLCG2 PLCH1 PLCH2 PLCZ1 PLEKHM1 PLEKHM3 PLPP1 PLPP2 PLPP3 PNLIP PNLIPRP1 PNLIPRP2 PNLIPRP3 PNPLA2 PNPLA3 PNPLA4
PRKCA PRKCB PRKCD PRKCE PRKCG PRKCH PRKCI PRKCQ PRKCZ PRKD1 PRKD2 PRKD3 RAF1 RAPGEF2 RASGRP1 RASGRP2 RASGRP4 RASSF1 ROCK1 ROCK2 SGMS1 SGMS2 SLC27A1 STAC3 TNS2
TRPC3 TRPC6 TRPC7 UNC13A UNC13B UNC13C VAV2 VAV3

Link: http://www.hmdb.ca/metabolites/HMDB56045
